Gene set: desloratadine
Species: Homo sapiens
Database: Harmonizome dataset CTD Gene-Chemical Interactions
Description: Loratadine in which the ethoxycarbonyl group attached to the piperidine ring is replaced by hydrogen. The major metabolite of loratidine, desloratadine is an antihistamine which is used for the symptomatic relief of allergic conditions including rhinitis and chronic urticaria. It does not readily enter the central nervous system, so does not cause drowsiness. (Chemical Entities of Biological Interest Ontology, CHEBI_291342)
Link: http://ctdbase.org/detail.go?type=chem&acc=C121345
Set type: chemical
Association: gene-chemical associations by manual literature curation
Measurement: association by literature curation

Genes (7):
- HRH1 (histamine receptor H1)
- SLC22A2 (solute carrier family 22 member 2)
- CYP2D6 (cytochrome P450 family 2 subfamily D member 6 (gene/pseudogene))
- CXCL8 (C-X-C motif chemokine ligand 8)
- ABCC2 (ATP binding cassette subfamily C member 2)
- IL5 (interleukin 5)
- ABCB1 (ATP binding cassette subfamily B member 1)
